# Top 500 up genes for SARS-CoV-2 infection in Rhesus macaques at Group 2 dose in Bronchoalveolar Lavage at 1 DPI from GSE156701

Organism: Homo sapiens
Source: Enrichr library COVID-19 Related Gene Sets 2021
Set type: gene sets from coronavirus studies: infection signatures, host interactors and screen hits
Resource: https://maayanlab.cloud/covid19/

Genes (471):
A4GALT, AACS, ABCA2, ABCC3, ACLY, ACO1, ACO2, ACSL3, ACSS1, ACSS2, ADAM9, ADAMTS15, ADAMTS18, ADCK1, ADPRH, ADRA2A, AGPAT3, AHCYL1, AK4, AKAP12, AKR7A2, ALDH18A1, ALDH5A1, ALDH6A1, ANGEL1,
ANKFY1, ANKRD36, ANPEP, AOC3, APBA1, APP, AQP5, ARCN1, ARHGEF28, ARL10, ASB7, ASS1, ATL3, ATP13A2, BAIAP2, BET1L, BFAR, BMPR2, BTBD1, BTBD2, C2, C3, CA5B, CA7, CAB39,
CAMKK1, CANT1, CAPN13, CBLN3, CCKAR, CDC23, CDH6, CDIP1, CDK5RAP1, CDYL2, CEACAM5, CHAMP1, CHDH, CHP1, CHST4, CHTF8, CITED2, CIZ1, CLCA1, CLCA2, CLCN4, CLDN1, CLDN12, CLPTM1, CLTC,
CNGA4, COCH, COG1, COL20A1, COL4A1, COL4A2, COPA, COPG1, CPT1C, CRAT, CREB3L1, CRKL, CRTAP, CWF19L1, CYFIP1, CYP2B6, CYP2U1, CYP4V2, DBR1, DCAF12, DCAF16, DCAF6, DCAKD, DCTN5, DENND4C,
DGCR2, DHCR24, DHCR7, DHX34, DPP3, DUSP3, EARS2, EDC3, EEIG2, EI24, EIF2AK1, EIF4G2, ELAC2, ELMO2, ELP3, EMC1, ENTREP3, EPAS1, EPS15L1, ERGIC1, ERLIN2, ERMP1, ERP27, EVC, EVC2,
EVI5L, EXD2, EXOC2, EXT2, FAM171A1, FAM8A1, FANCC, FANCI, FBXO38, FBXW8, FCGBP, FECH, FEM1B, FER1L6, FGFRL1, FKBP5, FKBP9, FLRT2, FOXK1, FOXRED2, FRMD8, FZD5, GAA, GABRP, GAN,
GANAB, GEMIN4, GFRA3, GGCX, GHDC, GHR, GINS1, GJB1, GNA12, GNG12, GNS, GP2, GPAA1, GPBP1L1, GPD1L, GRSF1, GSK3A, GSR, GTF2E1, GTF3C2, GYG2, GYS1, H6PD, HEATR3, HEATR5A,
HECTD3, HGSNAT, HIPK3, HIRA, HK1, HLCS, HSD17B13, HSD3B2, HSPA12A, HSPA2, HTRA1, IDE, IFIT1, IL17RB, IL20RA, IL6ST, INTS7, IP6K3, IPO11, IRAK1, IRF6, ITLN1, KCNA3, KCNAB2, KCNQ1,
KCTD10, KIAA1191, KLHL6, KLHL8, KRABD2, LARS2, LDLR, LDLRAD3, LGR4, LMBR1, LMF1, LMF2, LMX1A, LONRF1, LPCAT3, LRP12, MAN1C1, MAN2B2, MAP3K5, MAPK1, MARVELD1, MCCC2, MCFD2, MED16, MED18,
MFAP3L, MFSD12, MGAT3, MID2, MIMS2, MLPH, MOCOS, MOGS, MPEG1, MRI1, MSTO1, MTA2, MTCL2, MTMR4, MTPAP, MUC1, MUC2, MYADM, NAGLU, NCEH1, NCKIPSD, NCOA1, NCOA4, NCSTN, NNT,
NOS2, NPC1, NPTX2, NUCB1, NUP160, NUP205, OAS2, OAS3, OGDH, OLFM1, OR1K1, OSBPL2, PADI2, PADI3, PAQR8, PCMTD2, PDGFC, PDP2, PDPR, PDXP, PEX10, PFKL, PGAM5, PGM1, PIGO,
PIGR, PIGW, PIK3R4, PITRM1, PLAGL1, PLBD2, PLD1, PLOD1, PNPLA2, PNPLA3, PNPO, POLH, POLR1B, POLR2A, POPDC1, PPFIBP2, PPM1H, PPP1R3D, PPP2R1A, PREP, PRPF8, PRR4, PSG3, PTGFR, PTPN9,
PVR, PXDN, RAB5B, RAB6A, RABGAP1, RADIL, RAF1, RBBP9, RCBTB1, RDH11, RERG, RETSAT, RFWD3, RIN2, RNF10, RNF141, RNF26, RPS15A, RPS6KA4, RRM1, RSAD2, SCAMP4, SCARB1, SCD, SCIN,
SEC23IP, SEC24B, SEC24D, SEC31A, SEC61A1, SEL1L, SERHL2, SERPINE1, SF3B3, SFTPA1, SFXN2, SGMS1, SH2D4B, SHISA2, SIK2, SIPA1L1, SLC11A2, SLC12A4, SLC12A7, SLC15A4, SLC16A1, SLC16A12, SLC17A5, SLC1A3, SLC1A5,
SLC25A10, SLC25A23, SLC25A25, SLC25A44, SLC25A46, SLC25A51, SLC27A1, SLC30A5, SLC35A4, SLC35G1, SLC39A6, SLC39A9, SLC40A1, SLC44A1, SLC46A1, SLC46A2, SLC47A1, SLC4A11, SLC5A2, SLC5A6, SLC5A7, SLC7A8, SLC9A1, SLCO1A2, SLCO2A1,
SLCO2B1, SMU1, SMYD1, SMYD5, SND1, SNTB1, SNX13, SNX19, SNX27, SORT1, SPATA2, SPDEF, SPHK2, SPINT1, SREBF2, SS18, ST6GAL1, ST6GALNAC3, STARD7, STK24, STK40, STOM, STT3B, SUMF2, SUN2,
SYMPK, SYVN1, TBC1D16, TBC1D24, TEX261, TFCP2L1, TGFBR3, TGM2, TLE1, TM7SF3, TM9SF4, TMBIM1, TMEM129, TMEM135, TMEM168, TMEM184B, TMEM184C, TMEM236, TMEM248, TMEM63A, TMEM86A, TMT1A, TMTC4, TNFRSF11A, TOP3A,
TOP3B, TOR1B, TPD52L1, TRAPPC9, TRIM16L, TRIM35, TRMT2B, TRPC4AP, TSKU, TTC7A, TTC7B, TTI1, TUBGCP4, TXNDC5, UBAP2L, UBIAD1, UBQLN2, USP38, VPS11, VPS41, VPS54, VSIG2, VSIG4, WDFY1, WDPCP,
WDR11, WFS1, XPNPEP3, XPOT, ZBTB3, ZDHHC3, ZDHHC7, ZDHHC9, ZER1, ZMAT3, ZNF100, ZNF354C, ZNF417, ZNF426, ZNF429, ZNF546, ZNF627, ZNF671, ZNF846, ZNF879, ZYG11B

Study: GSE156701
